17761754-Table2
Homo sapiens, Harmonizome dataset GeneSigDB Published Gene Signatures

Study: PMID:17761754
Link: http://genesigdb.org/genesigdb/signaturedetail.jsp?signatureId=17761754-Table2
Set type: PubMedID
Association: gene-PubMedID associations by PubMedID of publication reporting gene signature
Measurement: association by data aggregation

Genes (41):
- ACOX1 (acyl-CoA oxidase 1)
- ACTN1 (actinin alpha 1)
- AGXT2 (alanine--glyoxylate aminotransferase 2)
- ANKRD23 (ankyrin repeat domain 23)
- ASF1B (anti-silencing function 1B histone chaperone)
- ATF1 (activating transcription factor 1)
- CCL13 (C-C motif chemokine ligand 13)
- CDK4 (cyclin dependent kinase 4)
- DENND2B (DENN domain containing 2B)
- EGR1 (early growth response 1)
- EMILIN1 (elastin microfibril interfacer 1)
- EYA4 (EYA transcriptional coactivator and phosphatase 4)
- FGF23 (fibroblast growth factor 23)
- FRG1 (FSHD region gene 1)
- FXR2 (FMR1 autosomal homolog 2)
- FXYD7 (FXYD domain containing ion transport regulator 7)
- GLIPR1 (GLI pathogenesis related 1)
- GPAA1 (glycosylphosphatidylinositol anchor attachment 1)
- H2AC21 (H2A clustered histone 21)
- HPSE (heparanase)
- HSF2BP (heat shock transcription factor 2 binding protein)
- IGFBPL1 (insulin like growth factor binding protein like 1)
- LTO1 (LTO1 maturation factor of ABCE1)
- MID1 (midline 1)
- MNAT1 (MNAT1 component of CDK activating kinase)
- MORF4 (mortality factor 4 (pseudogene))
- NOLC1 (nucleolar and coiled-body phosphoprotein 1)
- NPHP1 (nephrocystin 1)
- OR13C5 (olfactory receptor family 13 subfamily C member 5)
- PCDH7 (protocadherin 7)
- PTPRG (protein tyrosine phosphatase receptor type G)
- QTRT2 (queuine tRNA-ribosyltransferase accessory subunit 2)
- SKP2 (S-phase kinase associated protein 2)
- SLC2A10 (solute carrier family 2 member 10)
- SLC6A20 (solute carrier family 6 member 20)
- SOX8 (SRY-box transcription factor 8)
- SUCLA2 (succinate-CoA ligase ADP-forming subunit beta)
- TACR3 (tachykinin receptor 3)
- TRAPPC6B (trafficking protein particle complex subunit 6B)
- USP9X (ubiquitin specific peptidase 9 X-linked)
- ZNF605 (zinc finger protein 605)
